# abnormality of the tongue

Organism: Homo sapiens
Source: Harmonizome dataset HPO Gene-Disease Associations
Set type: phenotype
Association: gene-phenotype associations by mapping disease genes to disease phenotypes
Measurement: association by data aggregation

Any abnormality of the tongue. (Human Phenotype Ontology, HP_0000157)

Genes (184):
NRXN1, TBL2, UBE3A, DDX59, TCOF1, CRKL, PTH1R, CPLANE1, FTO, TMEM67, FERMT1, PIK3CA, NKX2-5, LARGE1, LIFR, OPTN, SLC39A4, SDHB, FOXE1, PDE6D, INPP5E, GPC3, FLII, SLC26A4, PEX16,
CDKL5, EIF4A3, PSMB8, HEXB, MGAT2, OCA2, DYNC2H1, FKRP, PEX3, CLIP2, POMT1, SH3TC2, GNPTAB, IDS, TMEM231, RMND1, ASAH1, LIMK1, GJB2, MAPK1, FRAS1, ATRX, PTEN, FAM20C, AGA,
PEX11B, FUCA1, GTF2IRD1, CUL4B, BMP4, PEX2, PTPN22, THRB, B9D1, OFD1, NKX2-1, POLR1C, PKP1, TSPYL1, BAZ1B, TSHR, MMP1, CC2D2A, NSD1, H19, AKT1, TRIM37, NFIX, FREM2, RBBP8,
HRAS, DUOX2, BPNT2, KLLN, ATP10A, RFC2, KIF7, PEX12, DUOXA2, GNAI3, POU1F1, CDKN1C, CEP290, RPGRIP1L, CHUK, ZBTB24, SLC52A2, SLC6A19, FAM111A, TSHB, C2CD3, POLR1D, ROR2, DHCR7, PEX19,
RPGRIP1, RBM10, ARSB, DNMT3B, PAX8, WNK1, PEX26, TMEM216, POMT2, FLNA, COL7A1, COL11A2, SDHD, TBX15, FOXG1, SNRPN, SLC52A3, GATA1, PEX6, COL2A1, RAB3GAP1, SLC46A1, ALS2, EDN1, PEX14,
TBX22, BCR, MKS1, GJB6, PRRX1, SDHC, TRHR, PTDSS1, TPO, KDM5C, UBA1, B9D2, ACVRL1, PLCB4, PEX13, RAB3GAP2, SLC5A5, OTX2, SMN1, WDPCP, ENG, SNIP1, FIG4, SETBP1, ELN,
MAN2B1, PEX5, IYD, TRAF3IP2, WNT10A, GAA, ABCC9, GTF2I, NOP56, EHMT1, RAI1, TCTN3, IDUA, GPC4, ELP1, PEX1, GRIP1, VPS13B, AIP, NEK1, LMBRD1, KCNQ1OT1, PEX10, THRA, CYFIP1,
GLI3, WNT5A, TCTN2, SOX9, MECP2, TG, IL36RN, ACTB, ECM1

Link: http://compbio.charite.de/hpoweb/showterm?id=HP:0000157
